# syndromic X-linked intellectual disability Cabezas type

Organism: Xenopus laevis
Source: Alliance of Genome Resources disease annotations
Evidence codes: IEA electronic annotation

A syndromic X-linked intellectual disability characterized by intellectual deficit, muscle wasting, short stature, hypogonadism, and abnormal gait, with variable occurrence of prominent lower lip, kyphosis, joint hyperextensibility, tremor, decreased fine motor coordination and impaired speech that has material basis in mutation in the CUL4B gene on chromosome Xq24.

Associated genes (2):
- cul4b.L (cullin 4B L homeolog): implicated via orthology, IEA based on CUL4B (Hsa)
- cul4b.S (cullin 4B S homeolog): implicated via orthology, IEA based on CUL4B (Hsa)

Identifier: DOID:0060822
Synonyms: Cabezas syndrome; Cabezas syndrome; syndromic X-linked mental retardation 15; Cabezas X-Linked Mental Retardation Syndrome; CUL4B-RELATED X-LINKED INTELLECTUAL DISABILITY; mental retardation, X-linked, syndromic 15 (Cabezas type); MRSS
Parent terms: is a syndromic X-linked intellectual disability; is a hypogonadism; is a Growth Disorders
